PMC9245058-mmc5.xlsx-LCC T Test LRRK2-T PG Genes LRRK2
Homo sapiens, Enrichr library Rummagene kinases

Study: PMC9245058
Set type: gene sets mined from supplementary tables of open-access papers
Resource: https://rummagene.com/

Genes (1503):
A1BG, A2M, A4GALT, AARS1, ABCA2, ABHD14A, ABHD14B, ABI3BP, ACAN, ACE, ACHE, ACO1, ACP1, ACP2, ACP6, ACTN4, ACVR1B, ACYP1, ACYP2, ADAM10, ADAM11, ADAM15, ADAM17, ADAM22, ADAM23,
ADAM28, ADAM9, ADAMDEC1, ADAMTS1, ADAMTS16, ADAMTS2, ADAMTS4, ADAMTS8, ADAMTSL3, ADAMTSL4, ADCYAP1, ADGRB1, ADGRB2, ADGRB3, ADGRG1, ADGRL1, ADGRL2, ADGRL3, ADH1A, ADH1B, ADH1C, ADIPOQ, ADM, AEBP1, AFM,
AGA, AGRN, AGRP, AGT, AHNAK, AHSG, AIF1, AJAP1, AK1, AKR1B1, ALB, ALCAM, ALDH1A1, ALDOA, ALDOC, ALPL, AMBP, AMPH, AMY1A, AMY1B, AMY1C, AMY2A, AMY2B, ANG, ANGPTL1,
ANGPTL2, ANGPTL4, ANGPTL7, ANPEP, ANTXR1, ANXA1, ANXA2, ANXA2P2, ANXA5, AOAH, AOC3, AP2B1, APCS, APLP1, APLP2, APMAP, APOA1, APOA2, APOA4, APOB, APOC1, APOC2, APOC3, APOC4, APOD,
APOE, APOF, APOH, APOL1, APOL2, APOM, APP, AQP4, ARHGDIA, ARHGDIB, ARMH4, ARSA, ARSG, ART3, ASAH1, ASGR2, ASPH, ASPRV1, ASTN1, ATF6B, ATOX1, ATP1A1, ATP1A2, ATP1A3, ATP1B1,
ATP1B2, ATP6AP1, ATP6AP2, ATRN, ATRNL1, ATXN1, AXL, AZGP1, B2M, B3GALNT1, B3GAT3, B3GNT2, B3GNT7, B3GNT8, B3GNT9, B4GALNT1, B4GALNT4, B4GALT1, B4GALT2, B4GALT3, B4GAT1, BACE1, BASP1, BCAM, BCAN,
BCHE, BDNF, BGN, BID, BLMH, BLVRB, BMP1, BMP5, BMP6, BMP7, BNC2, BPNT2, BRINP1, BSG, BST1, BST2, BTD, C1GALT1, C1GALT1C1, C1QA, C1QB, C1QC, C1QL3, C1QTNF1, C1QTNF3,
C1QTNF4, C1QTNF5, C1R, C1RL, C1S, C2, C3, C3AR1, C4A, C4B, C4BPA, C4B_2, C5, C6, C7, C8A, C8B, C8G, C9, CA1, CA10, CA11, CA14, CA3, CA4,
CACHD1, CACNA2D1, CACNA2D2, CACNA2D3, CADM1, CADM2, CADM3, CADM4, CALB1, CALB2, CALR, CALU, CALY, CAMK2A, CAMK2B, CAMK2D, CAMK2G, CANT1, CANX, CAP2, CAPG, CAPN1, CARTPT, CASP8, CAT,
CBLN1, CBLN2, CBLN3, CBLN4, CBR1, CCDC126, CCER2, CCK, CCN3, CD109, CD14, CD163, CD200, CD248, CD276, CD33, CD44, CD55, CD59, CD5L, CD74, CD84, CD9, CD99, CD99L2,
CDH1, CDH10, CDH11, CDH13, CDH15, CDH18, CDH2, CDH20, CDH22, CDH23, CDH4, CDH5, CDH6, CDH7, CDH8, CDH9, CEL, CELSR2, CEMIP, CFB, CFD, CFH, CFHR1, CFHR2, CFHR3,
CFHR4, CFI, CFL1, CGREF1, CHAD, CHGA, CHGB, CHI3L1, CHID1, CHIT1, CHL1, CHRD, CHRDL1, CHST1, CHST10, CHST12, CHST14, CHST15, CHST3, CHST5, CHST6, CHSY3, CILP, CKB, CKM,
CLCNKA, CLCNKB, CLEC11A, CLEC3B, CLIC1, CLIC4, CLMP, CLN5, CLSTN1, CLSTN2, CLSTN3, CLU, CMPK1, CNDP1, CNR1, CNTFR, CNTN1, CNTN2, CNTN3, CNTN4, CNTN5, CNTN6, CNTNAP2, CNTNAP3, CNTNAP3B,
CNTNAP3C, CNTNAP4, CNTNAP5, COCH, COL12A1, COL14A1, COL15A1, COL16A1, COL18A1, COL1A1, COL1A2, COL28A1, COL3A1, COL4A1, COL4A2, COL5A1, COL5A2, COL6A1, COL6A2, COL6A3, COLEC12, COMP, COTL1, COX16, CP,
CPA4, CPB1, CPB2, CPD, CPE, CPED1, CPLX2, CPM, CPN1, CPN2, CPQ, CPVL, CPXM1, CPXM2, CPZ, CRABP1, CREG1, CRELD1, CRIP1, CRISP3, CRP, CRTAC1, CRYAB, CRYM, CSF1,
CSF1R, CSF2RA, CSPG4, CSPG5, CST3, CST6, CSTB, CTBS, CTHRC1, CTSA, CTSB, CTSC, CTSD, CTSF, CTSH, CTSL, CTSO, CTSS, CTSV, CTSZ, CUTA, CXADR, CXCL12, CXCL16, CYB5R3,
CYCS, CYRIB, CYTL1, DAG1, DBH, DBI, DCBLD1, DCBLD2, DCC, DCN, DDAH1, DDAH2, DDB1, DDR1, DDRGK1, DGCR2, DIPK1C, DIPK2B, DKK3, DLD, DLST, DMKN, DNAJC3, DNASE2, DNER,
DNM1, DPP10, DPP3, DPP6, DPP7, DPT, DPYSL2, DSC1, DSC2, DSC3, DSG1, DSG2, DSP, DTD1, DYNLL1, DYNLL2, ECM1, ECM2, ECRG4, EDIL3, EDN3, EFCAB14, EFEMP1, EFEMP2, EFNA1,
EFNA3, EFNA5, EFNB1, EFNB2, EFNB3, EGFLAM, EGFR, EIF3G, EIF5A, EIF5AL1, ELFN2, ELN, EMILIN1, EMILIN2, EMILIN3, ENDOD1, ENO1, ENO2, ENPP2, ENPP4, ENPP5, ENPP6, ENTPD6, EPDR1, EPHA10,
EPHA4, EPHA5, EPHA7, EPHB6, EPRS1, ERAP1, ERBB3, ERBB4, ERN1, ERP44, ESAM, ESD, ESYT1, EXT1, EXT2, EXTL2, EXTL3, F10, F11, F12, F13A1, F13B, F2, F5, F9,
FABP3, FABP4, FABP5, FABP5P3, FAH, FAIM2, FAM171A1, FAM174A, FAM20A, FAM20B, FAM20C, FAM234A, FAM234B, FAM3A, FAM3C, FAT1, FAT2, FBLN1, FBLN2, FBLN5, FBLN7, FBN1, FCGBP, FCGR2A, FCGR3A,
FCGR3B, FCGRT, FDPS, FETUB, FGA, FGB, FGFR1, FGFR2, FGFR3, FGG, FGL2, FHAD1, FHL1, FIBIN, FITM1, FKBP1A, FKBP1C, FKBP4, FLNA, FLNB, FLNC, FLRT1, FLRT2, FMOD, FN1,
FREM2, FRRS1L, FRZB, FSCN1, FSTL1, FSTL4, FSTL5, FTH1, FTL, FUCA1, FUCA2, FUT8, FXYD6, FXYD6P3, FZD6, GAA, GABARAPL1, GABARAPL2, GABARAPL3, GAL3ST4, GALC, GALE, GALNS, GALNT1, GALNT10,
GALNT11, GALNT13, GALNT15, GALNT16, GALNT17, GALNT18, GALNT2, GALNT5, GALNT6, GALNT7, GANAB, GAP43, GAPDH, GAS6, GASK1A, GASK1B, GBA1, GC, GDA, GDF11, GDI1, GDI2, GFAP, GFRA1, GFRA2,
GGCT, GGH, GGT7, GJA1, GLA, GLB1, GLDN, GLG1, GLO1, GLOD4, GLRX, GLTP, GM2A, GMFB, GNAS, GNB1, GNPTG, GNS, GOLIM4, GOLM1, GOLM2, GOT1, GOT2, GPC1, GPC4,
GPC6, GPI, GPLD1, GPM6A, GPNMB, GPR158, GPR180, GPR37, GPR37L1, GPX3, GRB2, GREM1, GRIA2, GRIA4, GRN, GRP, GSN, GSR, GSS, GSTM2, GSTO1, GSTP1, GSTT1, GXYLT1, H6PD,
HABP2, HAGH, HAPLN1, HAPLN2, HAPLN4, HAVCR2, HBA1, HBA2, HBB, HBD, HBE1, HDHD2, HEG1, HEPACAM, HEPH, HEXA, HEXB, HGFAC, HHIPL1, HIBADH, HK1, HLA-DRA, HLA-DRB1, HLA-DRB3, HLA-DRB4,
HLA-DRB5, HMCN1, HNRNPD, HP, HPCAL1, HPR, HPRT1, HPX, HRG, HRNR, HS6ST1, HS6ST3, HSP90AA1, HSP90AA4P, HSP90B1, HSP90B2P, HSPA13, HSPA5, HSPA8, HSPA9, HSPB1, HSPD1, HSPE1, HSPG2, HTRA1,
HYAL1, HYOU1, ICAM1, ICAM2, ICAM5, ICOSLG, IDH1, IDS, IDUA, IFI30, IFT74, IGF2, IGF2R, IGFALS, IGFBP1, IGFBP2, IGFBP3, IGFBP4, IGFBP5, IGFBP6, IGFBP7, IGFBPL1, IGLON5, IGSF1, IGSF21,
IGSF8, IL18BP, IL1RAP, IL6ST, IMPA1, INAFM1, INAFM2, ISLR, ISLR2, ITGB1, ITGB2, ITIH1, ITIH2, ITIH3, ITIH4, ITIH5, ITM2A, ITM2B, JAG1, JAM2, JAM3, JAML, JCHAIN, JPT1, KCNE5,
KCTD12, KIAA0319, KIAA0319L, KIAA1549L, KIT, KITLG, KLK10, KLK11, KLK6, KLKB1, KNG1, KREMEN1, KRT1, KRT10, KRT13, KRT14, KRT19, KRT2, KRT5, KRT6A, KRT6B, KRT6C, KRT77, KRT78, KRT80,
KRT9, L1CAM, LAIR1, LAIR2, LAMA2, LAMA4, LAMA5, LAMB1, LAMB2, LAMC1, LAMC3, LAMP1, LAMP2, LAMP5, LAYN, LBP, LCAT, LCN2, LCP1, LDHA, LDHB, LFNG, LGALS1, LGALS3, LGALS3BP,
LGI1, LGMN, LHPP, LIFR, LINGO1, LINGO3, LIPA, LMAN1, LMAN2, LMLN, LNPEP, LOX, LOXL1, LOXL3, LPL, LRFN2, LRG1, LRIG1, LRIG2, LRP1, LRP11, LRP1B, LRP2, LRP8, LRRC4,
LRRC4B, LRRN1, LRRTM2, LRTM1, LRTM2, LSAMP, LSR, LTBP1, LTBP2, LTBP4, LTF, LUM, LY6H, LY75, LY75-CD302, LY96, LYNX1, LYNX1-SLURP2, LYSMD3, LYVE1, LYZ, LZTS1, MAG, MAMDC2, MAN1A1,
MAN1A2, MAN1B1, MAN1C1, MAN2A1, MAN2A2, MAN2B1, MAN2B2, MANBA, MANEA, MANEAL, MANF, MANSC1, MAPT, MARCKS, MARCKSL1, MARCO, MASP1, MASP2, MATN2, MATN3, MB, MBL2, MCAM, MCFD2, MDGA1,
MDGA2, MDH1, MDH2, ME1, MEGF8, MEGF9, MELTF, MERTK, MESD, MET, METRN, METRNL, MFAP4, MFGE8, MFRP, MGAT1, MGAT2, MGAT3, MGAT4A, MGAT5, MGP, MGRN1, MIA, MIA3, MICOS10-NBL1,
MIF, MINPP1, MLEC, MMP14, MMP17, MMP2, MMP3, MMRN1, MMRN2, MOG, MOXD1, MPZ, MPZL1, MRC1, MRC2, MSLN, MSN, MST1, MST1L, MSTN, MT3, MXRA7, MXRA8, MYDGF, MYH9,
MYL6, MYOC, NAGA, NAGLU, NAV1, NAXE, NBL1, NCAM1, NCAM2, NCAN, NCSTN, NDRG1, NDRG2, NDRG4, NDST1, NECTIN1, NECTIN2, NECTIN3, NEGR1, NELL1, NELL2, NENF, NEO1, NETO1, NEU1,
NFASC, NHLRC3, NID1, NID2, NIF3L1, NKPD1, NLGN1, NLGN2, NLGN3, NME1, NME1-NME2, NME2, NME2P1, NME3, NOTCH2, NOTCH3, NPC2, NPDC1, NPEPPS, NPNT, NPPC, NPTN, NPTX1, NPTX2, NPTXR,
NPY, NQO2, NRCAM, NRN1, NRP1, NRP2, NRXN1, NRXN2, NRXN3, NSF, NSG1, NSG2, NT5E, NTM, NTNG1, NTRK1, NTRK2, NTRK3, NUCB1, NUCB2, NUDT5, NUTF2, NXPH1, NXPH2, NXPH3,
NXPH4, OAF, OGN, OLFM1, OLFM2, OLFML1, OLFML2A, OLFML3, OMD, OMG, OPCML, ORM1, ORM2, OSCAR, OSMR, OTUB1, P4HB, PALM, PAM, PAMR1, PAPLN, PAPPA2, PARK7, PBXIP1, PCDH1,
PCDH10, PCDH12, PCDH17, PCDH19, PCDH7, PCDH8, PCDH9, PCDHA10, PCDHAC2, PCDHGC3, PCDHGC5, PCMT1, PCOLCE, PCOLCE2, PCP4, PCSK1, PCSK1N, PCSK2, PCSK7, PCSK9, PCYOX1, PDCD6, PDGFA, PDGFB, PDGFD,
PDGFRA, PDGFRB, PDIA3, PDIA4, PDIA6, PDYN, PDZD7, PEA15, PEBP1, PEBP4, PENK, PEPD, PFN1, PFN2, PGAM1, PGAM2, PGAM4, PGK1, PGLS, PGLYRP2, PGM1, PGRMC1, PHOX2B, PI16, PIANP,
PIGR, PIK3IP1, PILRB, PITHD1, PKD1, PKM, PLA1A, PLA2G15, PLA2G7, PLBD2, PLD3, PLD4, PLEKHB1, PLG, PLOD1, PLOD3, PLS3, PLTP, PLXDC1, PLXDC2, PLXNA1, PLXNA2, PLXNB1, PLXNB2, PLXNB3,
PMCH, PMCHL1, PMCHL2, PMFBP1, PNOC, PODN, PODXL2, POFUT2, POFUT4, POMC, POMGNT1, PON1, PON2, PON3, POSTN, PPIA, PPIB, PPIC, PPP5C, PPT1, PRAP1, PRCP, PRDX1, PRDX2, PRDX3,
PRDX4, PRDX5, PRDX6, PRELP, PREP, PRG4, PRKAR1A, PRKCSH, PRL, PRNP, PROC, PROCR, PROS1, PROZ, PRRG1, PRRT1, PRRT2, PRRT3, PRSS1, PRSS2, PRSS23, PRSS3, PRSS3P2, PSAP, PSAT1,
PSMA6, PSMA7, PSMB1, PSME1, PTGDS, PTK7, PTMA, PTN, PTPRB, PTPRC, PTPRD, PTPRF, PTPRG, PTPRJ, PTPRK, PTPRM, PTPRN, PTPRN2, PTPRR, PTPRS, PTPRT, PTPRU, PTPRZ1, PVALB, PVR,
PXDN, PYCARD, PZP, QDPR, QPCT, QSOX1, QSOX2, RAB4A, RAB8B, RAD23B, RAN, RARRES2, RBP3, RBP4, RCN1, RCN2, RDX, RECK, REG1A, REG1B, RELN, RELT, RFNG, RGMA, RGMB,
RGN, RIDA, RNASE1, RNASE2, RNASE3, RNASE4, RNASE6, RNASET2, RNF11, RNF13, RNH1, ROBO1, ROBO2, ROBO4, RTBDN, RTN4R, RTN4RL1, RTN4RL2, RTTN, RUNDC3A, S100A13, S100A4, S100A6, S100A8, S100A9,
S100B, SAA1, SAA2, SAA4, SARAF, SBSN, SCG2, SCG3, SCG5, SCN1B, SCN2B, SCN3B, SCN4B, SCRG1, SCUBE1, SCUBE2, SDC2, SDCBP, SDF4, SDK1, SDK2, SEC23IP, SECTM1, SELENBP1, SELENOF,
SELENOM, SELENOP, SELENOS, SELENOW, SELL, SEMA3A, SEMA3B, SEMA3C, SEMA3E, SEMA3F, SEMA3G, SEMA4A, SEMA4B, SEMA4D, SEMA6A, SEMA6B, SEMA6C, SEMA6D, SEMA7A, SERPINA1, SERPINA10, SERPINA3, SERPINA5, SERPINA6, SERPINA7,
SERPINB1, SERPINB12, SERPINB3, SERPINB4, SERPINB6, SERPINC1, SERPIND1, SERPINE1, SERPINE2, SERPINF1, SERPINF2, SERPING1, SERPINI1, SEZ6, SEZ6L, SEZ6L2, SF3A1, SFRP1, SFRP4, SGCE, SGSH, SH3BGRL, SH3BGRL3, SHBG, SHH,
SHISA5, SHISA6, SHISA7, SIAE, SIGLEC6, SIL1, SIRPA, SIRPB1, SIRPG, SKP1, SLC12A2, SLC1A2, SLC24A2, SLC38A10, SLC39A10, SLC39A12, SLC39A6, SLC3A2, SLC5A5, SLIT1, SLITRK1, SLITRK2, SLITRK3, SLITRK4, SLITRK5,
SLITRK6, SMOC1, SMOC2, SMPD1, SMPDL3A, SMPDL3B, SNCB, SNCG, SNED1, SOD1, SOD2, SOD3, SORCS1, SORCS2, SORCS3, SORL1, SORT1, SPARC, SPARCL1, SPESP1, SPINT1, SPINT2, SPOCK1, SPOCK2, SPOCK3,
SPON1, SPON2, SPP1, SPRING1, SPRN, SQSTM1, SRGN, SSC5D, SST, ST13, ST13P4, ST13P5, ST3GAL1, ST3GAL6, ST6GAL1, ST6GAL2, ST6GALNAC1, ST6GALNAC2, ST6GALNAC5, ST8SIA3, ST8SIA4, ST8SIA5, STAB1, STC2, STMN1,
STMN3, STX12, STX1B, SUGT1, SULF2, SUMF2, SUSD5, SYT1, SYT11, SYT2, SYT7, TAC1, TAC3, TAFA2, TAFA5, TAGLN, TALDO1, TARS1, TBCA, TCN2, TENM1, TF, TFRC, TGFBI, TGFBR2,
TGFBR3, TGOLN2, THBS1, THBS2, THBS4, THSD4, THY1, TIE1, TIMP1, TIMP2, TKT, TMED4, TMED9, TMEM130, TMEM132A, TMEM132B, TMEM132C, TMEM132D, TMEM132E, TMEM198, TMEM25, TMEM59L, TMPRSS5, TMSB10, TMSB4X,
TNC, TNFRSF12A, TNFRSF21, TNFSF12, TNFSF12-TNFSF13, TNR, TNXA, TNXB, TOLLIP, TOR1AIP1, TPBG, TPI1, TPP1, TPPP3, TREM2, TRH, TRHDE, TRIL, TSKU, TTR, TUBB, TWSG1, TXN, TXNDC16, TXNDC17,
TXNDC5, TYRO3, UBE2L3, UBE2L5, UBE2N, UBE2NL, UBE2V2, UBQLN1, UBQLN2, UBR4, UCHL1, UGGT1, UNC5B, UNC5C, UNC5D, UQCC4, VAPA, VASN, VCAM1, VCAN, VGF, VIM, VIP, VLDLR, VMO1,
VNN1, VSIG4, VSTM2A, VSTM2B, VTN, VWA1, VWA7, VWC2, VWF, WARS1, WBP2, WDR1, WFDC1, WFIKKN2, WIF1, WLS, WNT4, WSCD1, XXYLT1, XYLT1, YIPF3, YWHAB, YWHAE, YWHAG, YWHAZ,
ZC4H2, ZFPL1, ZP2
